Transcription factor: DMRTA1 (DMRT like family A1)
Species: Homo sapiens
Database: ChEA3 tissue library, heart
Content: genes co-expressed with the factor in samples of this tissue

Co-expressed genes (300):
TMEM92 AGBL5 TMA16 TMEM200B CLDN19 NUFIP1 SUMO2 HS3ST3A1 TXNDC17 STK24 C2orf15 PKIB TSPAN6 NOG OTX2 USP27X SNRPF SNRPB2 METAP2 RPS14 CWC27 DOC2A SMNDC1 NSUN5 PFDN4
TOMM22 LSM8 SLC19A1 RPL37 BLOC1S4 ELAVL2 XKR6 SNRPD1 RPA3 EME1 TBCA TRMT112 NSUN5P2 ABT1 RPS27A KCNH8 CASKIN1 CMTM7 KCNK12 P2RY11 RSPH9 RPL41 UBE2R2 GID8 RAD9A
RPL31 PTRHD1 SELENOH GLCCI1 SLC6A15 BCL11B NUDT17 RPL36A RP11-315D16.2 RPS19 BEX5 GATA3 RCN2 ARID3A RPS26 MED15P9 CTBP2 CNIH4 DRC12 LSM6 PCDHA5 RPS23 GATC GPR37 SNRPG
UQCC6 ARL3 RPL38 BRF2 CATSPERH TPD52 MIF4GD RUMY4 B3GNT4 ATP12A ERP29 CCT4 PRSS16 CALY CENPW RPL34 EPSTI1 RSPO2 PROSER2 RPL35A KCNMB4 POLR2E SRSF12 MARVELD2 SHTN1
RPS2P7 RNASEK-C17orf49 DLX4 FAM86C2P METTL5 MIS18A RTRAF TFB1M RP11-468E2.2 S100A14 DDTL GPR83 ENY2 C1orf56 GULP1 SRP72 RPLP1 CLUL1 RP11-561B11.2 NKAIN4 GPR87 RBIS FOXJ1 RPS28 NUDCD2
PCDHA12 CBARP PRICKLE4 S100Z NUDT5 CISD2 CCDC152 TMEM97 CELF4 SH2D7 C1orf52 AC009245.3 DEGS2 TMEM135 SET RP11-312J18.5 COMMD6 SPINT2 HDAC2 CLDN10 NAP1L1P3 FSCN3 PIN4 CENATAC CNTD1
SUPT3H GTF2IRD1P1 RIMS2 NPC2 SNX24 RPL31P11 ANO7 SNRNP27 FOXQ1 ATP6V1C2 RAD51 PABPC3 TFAP2A EIF2S2 CNNM2 NSA2 ARG2 CIMIP2A CABP7 PTPMT1 ERG28 MVK MMACHC CPN1 CYRIB
F11R RP11-758I14.3 SS18L2 HOXA13 RPL37A CCDC74BP1 SRP14 CAPN12 FOXP3 TTC22 LCMT2 FAM222B APOC1P1 UBA52 NODAL GCC1 EIF2AK1 CTD-2192J16.22 NACA4P EXOSC8 GS1-393G12.13 RND2 HPCA CAAP1 RPL10AP6
GRSF1 RAB11A RNF7 CORO2A MEA1 C1D APEX2 ARL4D RAE1 SYCE1L AMZ2P1 MTATP8P1 DENND1A JPT1 CNFN CLTRN MOB3B GRIN3B VPS72 CCDC59 RPL23AP57 ERN2 NEUROD1 POU5F1B NOL7
PITX1 RP11-290O12.1 LRRC75A SLC30A8 BOLA2 ACP1 EIF5AL1 RPS6KA6 KCNH5 IL18BP DMRTA2 RPL15 SMAP1 SEM1 ELOVL4 EGFL8 RP11-356M20.2 RP11-341N2.5 B3GAT2 TSEN34 GPR62 FRG1 KMO RPL17-C18orf32 P2RX5-TAX1BP3
TMEM183A DLX5 HNRNPF HPGD ACOT13 CAMLG BRD7 AHCYL1 ZCCHC9 MYCBP H3-3A HINT1 RPL23AP31 DRAM2 AP4M1 NUDT11 UNC93A NSMCE3 CXCL14 VCF2 EPCAM RP11-435I10.4 PDZD7 SNX22 GPR37L1
TRIM59 ZBED2 ADAT2 SOHLH2 PERP TIMM29 NGDN PHLDA2 AARD CST4 ELOVL6 SAMD11 SPAG8 SERP1 MSX2 RPS3 VCF1 MNX1 RNF39 RPL23AP38 SUMO1 EIF2S2P3 BASP1 EMC8 MRPS21
